# Muscle Weakness Lower Limb

Organism: Homo sapiens
Source: DisGeNET, all sources
Class: Finding

Score 0.1 to 0.3 (74):
ADAR, ABCD1, KIF1A, CACNA1S, CAPN1, CAPN3, CAV1, DCTN1, DGUOK, DMD, DYNC1H1, FHL1, FLI1, GABRA3, GBA1, HADHA, HADHB, HSPB1, HSPD1, IGHMBP2, KIF5A, MT-ATP6, NEFH, NF1, NF2,
PDGFB, PDK3, PFN1, PKD1, PLP1, PRNP, PSEN1, ALDH18A1, RTN2, SMARCB1, SPAST, SPG7, TPM2, TPM3, TTN, DYSF, HSPB3, SLC33A1, CYP7B1, WASHC5, AP5Z1, SCO2, AFG3L2, ERLIN2, SPART,
DDHD2, ZFYVE26, NUP62, DSTYK, HSPB8, BSCL2, ATL1, SPG21, SUFU, GBA2, TRPV4, PIEZO2, REEP1, MYH14, SPG11, DDHD1, FBXO38, MYPN, HYCC1, ZFYVE27, NIPA1, ANO5, KCNJ18, TTN-AS1

UMLS: C1836296
